Organism: Homo sapiens
Source: miEAA, GO Annotations indirect mature

microRNAs (48):
- hsa-miR-10a-5p
- hsa-miR-1226-5p
- hsa-miR-129-5p
- hsa-miR-1292-5p
- hsa-miR-1304-5p
- hsa-miR-146b-3p
- hsa-miR-15a-5p
- hsa-miR-15b-5p
- hsa-miR-16-5p
- hsa-miR-181a-5p
- hsa-miR-181b-5p
- hsa-miR-181c-5p
- hsa-miR-181d-5p
- hsa-miR-1914-3p
- hsa-miR-195-5p
- hsa-miR-204-3p
- hsa-miR-222-3p
- hsa-miR-3173-5p
- hsa-miR-3184-5p
- hsa-miR-324-5p
- hsa-miR-410-3p
- hsa-miR-423-5p
- hsa-miR-4292
- hsa-miR-4294
- hsa-miR-4424
- hsa-miR-4468
- hsa-miR-4471
- hsa-miR-4646-5p
- hsa-miR-4682
- hsa-miR-4716-3p
- hsa-miR-4723-5p
- hsa-miR-5194
- hsa-miR-5698
- hsa-miR-646
- hsa-miR-6734-5p
- hsa-miR-6738-5p
- hsa-miR-6750-3p
- hsa-miR-6791-5p
- hsa-miR-6794-5p
- hsa-miR-6799-3p
- hsa-miR-6834-5p
- hsa-miR-6870-5p
- hsa-miR-7111-5p
- hsa-miR-7976
- hsa-miR-8055
- hsa-miR-8059
- hsa-miR-8077
- hsa-miR-874-3p

microRNA set: opsin transport (GO:0036372)
